Organism: Homo sapiens
Source: Rat Genome Database disease ontology annotations
Evidence codes: IAGP association of genotype and phenotype

Genes annotated directly (2):
- PDHA1: IAGP from ClinVar; IAGP from ClinVar PMID:10375397; IAGP from ClinVar PMID:10486093; 88 more
- PDHX: IAGP from ClinVar; IAGP from ClinVar PMID:25741868

Disease: Pyruvate Dehydrogenase E1 Alpha Deficiency
Identifier: DOID:9000982
Synonyms: Lactic Acidemia, Thiamine Responsive; pyruvate decarboxylase
Parent terms: is a pyruvate decarboxylase deficiency; is a lactic acidosis
